microRNA set: anterior neural tube closure (GO:0061713)
Species: Mus musculus
Database: miEAA, GO Annotations indirect mature

microRNAs (4):
mmu-miR-706, mmu-miR-181b-5p, mmu-miR-9-5p, mmu-miR-503-5p
